Organism: Danio rerio
Source: Gene Ontology annotations
Aspect: molecular function
Evidence codes: IBA biological aspect of ancestor; IDA direct assay; IEA electronic annotation; IMP mutant phenotype; ISS sequence or structural similarity

Genes annotated directly (9):
- nsd1a (nuclear receptor binding SET domain protein 1a): enables, IEA
- nsd1b (nuclear receptor binding SET domain protein 1b): enables, IBA; IEA
- nsd2 (nuclear receptor binding SET domain protein 2): enables, IMP PMID:20946879; IMP PMID:28654864; IBA
- nsd3 (nuclear receptor binding SET domain protein 3): enables, IBA
- prdm9 (PR domain containing 9): enables, ISS
- setd2: enables, IMP PMID:33088589; IEA
- setd3 (SET domain containing 3, actin histidine methyltransferase): enables, IDA PMID:21307598
- smyd2a (SET and MYND domain containing 2a): enables, ISS; IBA
- smyd2b (SET and MYND domain containing 2b): enables, ISS; IBA

Further genes annotated to more specific terms (1):
smyd5

GO term: histone H3K36 methyltransferase activity
Catalysis of the reaction: S-adenosyl-L-methionine + histone H3 L-lysine (position 36) = S-adenosyl-L-homocysteine + histone H3 N6-methyl-L-lysine (position 36). This reaction is the addition of a methyl group to the lysine residue at position 36 of the histone H3 protein.
Identifier: GO:0046975
Synonyms: histone H3K36 methylase activity; histone lysine N-methyltransferase activity (H3-K36 specific); histone methylase activity (H3-K36 specific); histone methyltransferase activity (H3-K36 specific); histone-H3K36 methyltransferase activity
Parent terms: is a protein-lysine N-methyltransferase activity; is a histone H3 methyltransferase activity
Child terms with annotated genes: histone H3K36 dimethyltransferase activity (2); histone H3K36 trimethyltransferase activity (3)
